Organism: Homo sapiens
Source: Enrichr library Orphanet Augmented 2021
Set type: genes associated with a disease
Resource: http://www.orphadata.org/

Genes (105):
AADAT, ADRA2C, AIF1L, AMOTL2, B4GALNT4, BCAR1, BTBD17, C2CD4C, CACNG4, CACNG7, CDH2, CENPVL1, CERS1, CLDN6, COL26A1, COL2A1, COL4A6, CPE, CRABP1, CRMP1, DAB2IP, EFNA2, EFNB3, EMILIN3, ENAH,
FAM171A2, FAM43B, FBN3, FGFR3, FIGN, FKBP10, FNDC4, FRAS1, FZD7, GAP43, GLI2, GPC6, GYG2, HCN4, ID4, IGDCC3, IGDCC4, IGFBPL1, IL17RD, INA, KIF1A, LINGO1, LRP4, MAGED4, MAGED4B,
MAGEL2, MAGI1, MAP1B, MATN3, MDK, MEIS3, MEX3A, MSI1, NALF2, NES, NKAIN1, NKAIN4, NR0B1, NR5A1, OBSL1, PCDHA11, PCDHA12, PCDHA2, PCDHA7, PCDHB2, PCGF2, PEG10, PFN2, PHF21B, PRR36,
PRTG, RCOR2, RIMS4, ROBO1, SALL1, SALL2, SEZ6L2, SHROOM2, SMARCA1, SMO, SOX2, SOX3, SOX9, SPSB4, SRRM3, SRY, ST8SIA2, TAFA5, TENM3, TMEFF1, TMEM132A, TMEM198, TMEM59L, TUBB2B, TUBB3,
VANGL2, VPS37D, YAP1, ZIC2, ZIC3

Gene set: 46,XX testicular disorder of sex development ORPHA:393
